GO term: positive regulation of maintenance of mitotic sister chromatid cohesion, centromeric
Species: Macaca mulatta
Database: Gene Ontology annotations
Description: Any process that activates or increases the frequency, rate or extent of maintenance of mitotic sister chromatid cohesion in the centromeric region.
Identifier: GO:2000720
Synonyms: positive regulation of maintenance of centromeric mitotic sister chromatin cohesion; positive regulation of maintenance of mitotic sister chromatin cohesion at centromere; positive regulation of maintenance of sister chromatin cohesion at centromere at mitosis
Parent terms: is a positive regulation of maintenance of mitotic sister chromatid cohesion; is a regulation of maintenance of mitotic sister chromatid cohesion, centromeric
Regulates: positively regulates maintenance of mitotic sister chromatid cohesion, centromeric
Aspect: biological process
Evidence codes: IEA electronic annotation

Genes annotated directly (1):
- BUB1 (BUB1 mitotic checkpoint serine/threonine kinase): involved in, IEA
